# H3K4me2_H1 BMP4 Derived Mesendoderm Cultured Cells

Organism: Homo sapiens
Source: Harmonizome dataset Roadmap Epigenomics Histone Modification Site Profiles
Set type: histone modification site profile
Association: gene-histone modification site profile associations by modification of histone near gene in cell or tissue
Measurement: histone DNA-binding by ChIP-seq

Genes (2164):
FAAP100, G6PD, B9D2, CEPT1, CFAP410, BCL11A, FBXO47, HYCC2, FASN, CAMK4, CRYGN, CER1, CSGALNACT2, ADRB1, DIRC3, FBXL12, DYDC2, BRME1, EMSY, C3orf52, ERBB4, BRCC3, AUP1, TMEM267, YJU2B,
CRYZ, ADAT2, ATG9A, H2AC14, FLT1, CBFA2T2, ANKH, INTS13, BOD1L1, CA5B, CLIC3, DES, FGF19, ANKRD17, EMILIN2, CAMK2B, ACOXL, TAMALIN, CYB561A3, EMC6, ACSM3, GPSM1, GSTO2, ERI2, AKR1B1,
COG3, HPD, CALML4, CYP4V2, C14orf93, C1orf74, EMC3, CCDC159, FBXL13, VCF2, EPM2A, HOOK3, CSPG4, ANKRD42, CA13, CROT, DPP6, EPHX4, DDX41, HERC5, CNOT7, DPYSL5, CNTN1, MCUB, EXOC3,
HOXC11, EVX1, DEF8, INKA1, DNLZ, IER5L, FBXL19, EIF3K, COX18, HTRA2, CHRDL2, ABCA2, DENR, ESS2, EIF3I, FEZF1, EMC2, KYAT3, CACNA1H, ALOXE3, DUSP15, AMZ2P1, DCLK1, GSG1L, AARSD1,
ATP5ME, ADGRL4, CDK9, RIDA, DIS3L2, EPHA10, FDX2, ECEL1, ADGRV1, EPSTI1, CDK10, ATP5PF, C19orf33, GMEB2, COQ9, ACYP2, CD44, GLT8D1, GNRHR2, ATG13, ANKRD26, HS2ST1, FANCA, HYDIN, BCL6B,
C3orf80, CADM4, CDC26, ARL2BP, C14orf39, BLOC1S6, CGRRF1, ENTPD6, ATXN7L1, BTN3A2, ANKRD30B, ALDH3A2, HOXA6, ATP8B2, DNAJC28, DYNLRB2, GREM1, ACAN, CNTNAP2, MRNIP, DERL2, ARHGEF10L, GNAQ, ENTREP2, CACNA2D1,
DPAGT1, CCDC69, CHLSN, CREG2, ANKRD27, ADAMTS18, FAHD2A, C18orf54, GPR107, ART5, EFHD1, CELF6, CAPN5, CFAP44, CCNF, CD302, STUM, GPR160, GALM, CFAP36, ATP1B2, RMP64, C16orf46, C6orf118, HMX3,
CEP162, CHAC1, ALG5, GNG3, EDN1, FAM149B1, FAM162A, CIAO2A, CTDSPL2, FAM86B2, BICDL1, GSTK1, AREL1, ARHGAP19-SLIT1, DOCK2, DCHS2, ENTPD3, CLPX, CCDC82, ACP2, ATP6V1D, CDCA3, B3GNT2, COL14A1, CHFR,
GALNTL6, CYB5D2, CHP2, DDX60L, GLDN, ICAM5, GPATCH11, ATP5MG, GCC2, HOMER3, ATP5MC1, CACTIN-AS1, HSPA6, ARHGDIA, ATAD1, DSTN, FRY, DHX38, FRRS1, CTSZ, FECH, FAM8A1, CCDC137, CPSF7, CKLF-CMTM1,
ABAT, HBP1, APLP2, HS6ST3, HACL1, FAM135A, BPGM, GRM2, GLRX, EIF2B2, ELFN2, ARHGEF28, ALOX12P2, ALDH1L1, CES1, CTXN2, ACTA2, COMMD4, AKAP7, ANTKMT, ARHGAP26, DDX19B, COPS8, CPED1, CHPF,
CRISPLD2, CLTB, FBXO16, HNRNPKP3, ELMO3, AKAP9, BRD7, CCNG2, GXYLT1, FAM135B, GOLGA4, EDEM2, GSTZ1, ERH, CCDC122, ZNF875, TENT5C, AFG3L1P, CFAP47, ATG2A, BTN2A2, FAM43B, BRD9, DPYD, CPXM1,
GRID2, FYB2, FOXA3, GPKOW, HGS, DCTN5, DNAJC27-AS1, FAM217A, FBXO44, IFI27L2, GLRX3, HEY2, GRK5, COLEC11, GPT2, ADGRG6, GPR143, ACBD5, CFAP70, ID2, GTF2H2C_2, FANCD2, CCDC39, C12orf56, CERKL,
GDNF, BTG4, C11orf71, CCND3, MIX23, CRYBG1, DCAF10, ATP7B, FSTL1, CARINH, FRZB, EIF4EBP3, FAM174A, C2CD4C, DOK4, ABL1, BZW1, DAW1, GLYR1, ABCC4, CELSR1, FAM117A, CEP83, FPGT, CIMIP6,
RETREG3, FOLH1, AOX1, GPR137C, GH1, GAB1, ERO1B, ECT2L, FSD1, CUL2, COL4A3, GAD2, FAM111B, C15orf40, ADAT3, GAK, ADAM8, CPNE5, EPHX2, COLCA1, ANAPC15, DYNC1LI1, DHDDS, ASH2L, CNTNAP5,
GRM6, AAR2, CLVS2, EMX1, GOSR1, CIAO1, ATP6V0C, HYI, BOLL, ACBD6, GNL3L, ACOT1, EXO1, MCRIP1, DUOX1, DNM1P46, DPH3, DNMT1, GPR75, ALG2, ATAD3B, H1-0, ASH1L, GALNT3, CLEC1A,
ABHD8, GALNT16, CASC2, AIFM1, HAUS6, CRIPT, C4orf33, GPAT3, HTT, ALMS1, CAPZA1, ADAM9, CFAP65, CFDP1, EIF3IP1, ADCK1, MINDY3, CACNA1D, CAMK1, TMEM266, B3GLCT, DUSP26, CLDN1, COA4, EDN3,
B3GALNT2, CCN1, FBXO32, RAMAC, ARL2-SNX15, DIMT1, ANKRD11, FSTL4, FGF18, ARMC10, KNL1, EFCAB7, BOP1, CMTM5, GLRB, DHX57, AGBL4, CIMIP1, ALDH1A2, DRC7, EFHD2, ADAR, DOCK7, CEP57, ANO10,
DCAF4, CHMP4C, HTR3A, EPB41, RETREG1, FKBP1B, ELL3, ARFIP2, EREG, CHST15, GHR, CLDN23, CCDC136, FGF22, GYS1, B3GALT6, DRAM2, CMC1, CDC20B, CLTC, BMS1, CCDC169, C2orf69, FZD8, AP3M1,
GLB1L, ADRA1D, GPR27, CRHBP, GPD1L, GMIP, HNRNPA1L2, DARS1, HSPA13, B3GNT3, ABLIM2, GPR12, CCSER1, BSN-DT, ESR2, AKAP5, EHHADH, CLTA, ABHD6, HSD17B14, DDX12P, CALM2, DMAC2L, FBXO22, EXOC3-AS1,
ANKRD28, HENMT1, ANKRD36B, E2F4, GRINA, EMC7, WASHC3, HTRA4, ECRG4, COQ2, ANKHD1, DNAH12, AGPAT5, CCM2, CTSA, FPGT-TNNI3K, ICA1, GLIPR1L2, DRD1, DPP4, YWHAH-AS1, FBXL18, ANKRA2, CACNG4, AP3S1,
ACAD8, FAM161B, GPR101, CMSS1, CHRDL1, FGF10, ANG, ATP2B2, CMPK1, CRYGD, EPS8, H2BC18, LIAT1, CD46, HDAC11, DDX59, KICS2, FAHD1, GATB, FOXRED1, ALDH6A1, CHRNA4, CLPSL2, CEP250, INTS15,
GOLGA5, CALCA, CCDC71L, ACO1, GINS3, ANAPC2, ATAD5, GRB2, CENPL, ZBED11, CACNA1C, FBXW4, GLRA2, NKAPD1, E2F5, C2CD3, ENPP2, GK, ATRNL1, ANKS3, HSPA14, CFAP69, CPNE8, GFOD1, DCDC1,
GPS1, APOA1, ATP6V0E2, HLA-E, CCDC43, C1orf116, EP400, COQ4, GABRD, AMOTL1, CHMP5, CNTN5, EFNA1, BTBD10, ANKS1B, CD8B, ABCA5, RUSF1, EIF2S1, AP5Z1, CLPTM1L, ASB13, CTSO, DUSP13B, ANKRD33,
BIVM, CLSTN1, DGAT2, ATOH1, ACE, GCLC, CIMIP2B, CCDC13, APOOL, FGF23, CTSC, ARSK, CRELD2, ATP2A3, EGFLAM, CCNA1, DARS2, DXO, TMEM121B, CD47, ATG4A, AMPD2, NIBAN1, AQP5, CSTPP1,
DIS3L, CCDC169-SOHLH2, HAGH, HSPA12B, HMGN4, TEDC2, HMGCLL1, ALG12, ANK1, CCDC186, FAM151B, AKAP8, AGBL2, BAIAP2, CCPG1, GADD45G, ARMC7, FERRY3, ERLIN2, H2BC5, COQ10B, DNAJC3, ATP10A, SGF29, CCDC171,
ADK, COX14, DUS3L, DNAJA1, CYP2J2, COMMD1, ACAP2, ELAC1, FLT3, FAN1, ASCC1, TOGARAM1, C1orf21, BRAF, EFHB, GRK6, TSPOAP1, DOCK3, ERCC6L2, ABHD12B, EIF2B3, ATP5PB, BHLHA15, C3orf70, CCDC87,
DDIT4L, DNAH10, ADAM12, BTN3A1, HMGN2, BCAM, ANKRD44, COL4A5, GOLM2, IFI6, AKAP10, ATR, CARD19, AXL, CRTAP, BAALC, GLI4, TMEM250, ABHD18, FHOD3, CFAP299, DBT, ALG10B, APOB, DENND5A,
DYNLRB1, FLYWCH2, CA4, CHIC2, AMACR, DRAM1, CCDC38, BET1, C1orf226, CDC40, DNAH6, HELT, DTX1, DCAF6, DHRS3, CDC16, C2orf72, C4orf36, ALX1, FLJ37035, HAND1, GABPB1-IT1, DTD2, FBXO25, CFAP61,
WASHC2C, C1QTNF2, CDC7, EFTUD2, CCDC24, C1D, DPY19L3, FAH, HCFC2, CBLL1, DACT1, FANCM, CPAMD8, DHRS4, ADCY1, CLSTN3, CXCL6, GSTM4, ZNF473CR, EIF6, DHX33, C22orf23, GEN1, C1RL, GLG1,
ARRB2, CXCL3, FBXO4, CREB1, GAB2, CTNND2, DSN1, CCDC57, AK8, EEF1G, CDC37L1, GSDMD, CCDC180, GUF1, IFIT1, COL5A1, HCN2, C6orf120, C9orf72, ARHGAP18, ASB1, CRABP2, CCDC6, FTO, FIS1,
CWC15, CENPP, CELSR3, FBXO7, GID8, BCS1L, BRF1, C2orf42, CMPK2, ARHGEF7, ASIC2, ESPN, ADAP2, ENKD1, BATF2, DNM3, DDHD1, ATG16L2, GAPVD1, HRH2, AHNAK2, GDF1, COL26A1, A4GALT, HTR7P1,
HAUS2, HDX, CLDN12, ERCC3, BMP8B, IFT27, CA7, FAM47E-STBD1, FBXO8, ATOSB, DNAAF4-CCPG1, COPZ1, ANKRD35, ACSF2, ERN1, FBXW7, FGGY, ADCY9, ENG, CCDC59, AIRIM, CSNK1G1, ARHGEF37, HCG25, BBOF1,
CCDC15, ADAP1, FLVCR2, GXYLT2, EMILIN3, CDC42BPB, CTAGE7P, GREB1L, CPLX3, CDC42EP5, ATP1A2, GRIN2A, BPNT1, ANKRD29, EPB41L3, DGKE, CENPN, ATG2B, ANKRD36, CNOT11, CCDC97, CA8, DUSP18, CHCHD5, DLAT,
FAM229B, CDKN1B, APOM, ATP6AP2, CAT, BBS5, CHMP4A, MISO1, LINC03042, CDYL2, QTGAL, COA1, C1orf56, CLMB, CCDC85B, DGCR6, CHRNA7, ATL2, DUSP4, ANKRD18B, DOK7, ABITRAM, C18ORF21, CETN2, AP1M2,
BTRC, ATMIN, C8orf33, GRK4, HHIP, CLTCL1, HIGD2B, DIPK1C, CYCS, IDH3A, EFNA5, CHMP3, CFAP46, GART, GUCY1A2, DCAF16, C17orf58, GRIA2, ANKRD13C-DT, CTDSPL, CAMK2N2, DENND3, FAM86EP, CPNE2, PCOTH,
ENPP5, HEYL, IFT22, BCLAF1, ALKBH6, DNER, MEIOC, APLN, CALR3, ADSS1, CD5L, ETNPPL, ARNT2, GTF2A1, FAM110C, CFAP161, DPY19L2, HSPA4L, FANCE, HSD11B1L, ALG8, ACOT4, DRC1, CBL, ADAMTSL5,
EXOC1, HCG11, FAHD2B, CRIM1, ACTR10, H2BC11, CCT6A3P, FAM171A1, FEZF2, CTSL, ANKRD13D, CAMK2G, BCL2, HMCES, DBI, ERCC6L, DSP, GALNS, GADL1, GCA, CHN2, CEP70, ACAD11, DPP7, C12orf42,
HIP1R, GRTP1, EEF2K, EDRF1, ATF6, CLOCK, BTBD19, ASAP2, SLF2, EIF2AK2, CSF1, GSTM5, BBS2, ANKRD13C, FBXW9, GFRA3, C1GALT1C1, GABPA, HOPX, CYTL1, DPYSL3, CNOT10, PLAAT1, ACVR1C, EFHC1,
DEMA1, ABCD3, HS1BP3, DCUN1D1, CD59, CALCR, EEF2, ADCY6, COL12A1, FBF1, C12orf60, ALS2, DNAI2, ALDH4A1, CHAD, DEK, ABCB4, COPZ2, RACK1, CYB5R2, CEP19, MOSMO, AXDND1, CCNDBP1, CDH3,
BSX, ACTR5, FAM13C, COA6, HINFP, FAM89B, DAPK3, AHCY, HES4, EPHA8, DNASE1L1, DCXR, CLEC11A, CEP78, EXTL2, CFAP73, ATG10, DOLPP1, GLTPD2, CLSTN2, C20orf96, ABCB9, CAPN7, ARHGAP36, CNPPD1,
GMEB1, FAM241A, BCDIN3D, ASAP1-IT1, CCDC62, DBF4B, GOLT1A, CLU, GLRA3, CDK19, ETFDH, CAMTA2, FIRRM, BRF2, COPG1, H2BC21, CEP44, ADGB, DOLK, DISP1, CEP131, DPP9, CIDECP1, FLJ16779, ATP6V0A2,
HYKK, C10orf53, CCDC170, AMZ2, DTL, PRXL2A, CHAMP1, C5orf22, ATP8B5P, H2BC14, CCBE1, FRRS1L, CEP41, GPRC5C, AGK, BCAS3, LRRC8C-DT, CDH10, CTNNBL1, AGGF1, CHURC1, CELF3, CD82, ACTN3, CEP15,
DUSP7, ASXL3, HECTD4, C1orf122, ARPC1A, ID4, DDX60, AMMECR1L, GNMT, ADAMTS2, ARFGAP1, EED, FRMPD2, GLT8D2, CDH24, GPR155, FOSL2, HOXB2, EXPH5, HELQ, COL11A1, DNAJC10, ARL6IP6, CKMT2, AP5M1,
CYFIP1, DPY19L4, CD38, DPH5, CPNE7, BTD, GABRA2, SIRAL1, ANKRD49, PSME3IP1, CHGB, CCDC28A, CEP68, EPHA3, CNTNAP4, DLGAP1, GPALPP1, GINM1, GPATCH3, CDH12, DIPK1A, FAM76A, CETN3, QTMAN, IDE,
ADAMTS16, CUTA, DYRK1A, DHX35, STMP1, ACER3, CCNI2, FTSJ1, DTX3L, CHCHD6, JPT2, ANAPC1, BMAL1, ESX1, COBLL1, CACNA1A, HAPLN1, CAPN15, FRMD4B, ATM, ADAMTS3, CASD1, DMC1, FGF12, CINP,
ANKRD31, ETV5, CFTR, ERCC2, DCP1A, ABCA1, CREBRF, ARHGEF16, FAM201A, CHRAC1, CSMD1, EEF2KMT, HECTD1, COG5, COL4A4, FBLIM1, BMS1P4, DEGS2, ARID4A, C6orf52, SLC49A4, ADAMTS6, CTDSP1, BACH2, GSTM2,
EFS, FBXL20, CYB5R1, NHSL1-AS1, ERAL1, HCG4, EXOSC5, AGO2, ELOF1, CHURC1-FNTB, CDKN3, AUTS2, GABRG2, APBA1, CDADC1, ASIC1, HLCS, DCTN4, CLDN4, AGTR1, CNOT4, ERO1A, AQP11, ICAM1, ACP1,
CRYBB2P1, HES6, BTN2A3P, ECHDC1, HDAC4, CCDC152, DDX54, FOXI2, DPYSL4, CAMLG, DET1, ADGRD1, ARAP2, FRMPD4, EXOSC9, CPSF4, FKBP4, CEP63, IBA57, EOMES, ELMOD3, FLT3LG, GOLGA7B, BICD1, HIGD2A,
CCT6A2P, ARFGEF1, ATP9B, CEP72, DISP2, GNGT2, BIK, CS, CLUHP3, ELOVL1, C10orf95, CACNB4, DHODH, BCCIP, C19orf44, FLJ37201, FGFR2, EXOSC1, BORA, CCDC110, DMRT2, ATP5MC2, ATP8B3, TEX56P, FAU,
ERCC8, CAP2, DLK1, CIZ1, GANC, CCDC66, CENPH, GJC3, CLDN11, DUSP6, CTNNBIP1, FAM86C2P, FAM204A, CCDC157, TRIR, CTXN1, C3orf62, CPOX, GSDME, CHMP1A, ARHGAP20, C17orf75, ARL11, FOXN2, C6orf62,
BEND5, GORASP1, GMFB, CBLN4, ERMAP, DENND4A, FAM162B, DPH1, DGKI, IARS1, C11ORF48, HMSD, DIRAS1, GTF2H2C, DISC1, DACH2, DYNC1I1, FIBIN, FAM184B, ADAMTS17, CCDC121, ATG4C, IDH3G, ENTPD5, FFAR4,
DHX29, CNPY1, HIPK1, ERGIC3, DBX1, FABP7, GALNT12, HILPDA, EMID1, ENHO, GUSBP2, FZD6, EMB, ARFRP1, SPOUT1, BBS1, HEXA-AS1, FABP3, DCBLD1, FKBP10, DKK1, CCDC7, GBE1, BZW2, GAB4,
CNGA4, GSTCD, BRD3, HS3ST2, EPDR1, CXCL1, RBIS, CFAP298, FASTKD3, BLOC1S2, IFT52, CPTP, EPHA1, NICOL1, FGFBP1, EXOSC6, MTRFR, EPO, ANXA11, CNPY4, FLCN, ALKAL1, EAF1, GARIN5A, AGBL5,
CCDC178, FRMPD1, CBY1, IFIT5, CAB39L, BRD1, CHST14, BBS4, ADAM15, GSTP1, DDX49, EDF1, LTAP1, ARHGEF40, DTX3, CYP2R1, DAZAP2, FAAH, DNHD1, CCDC134, GET4, AHCYL2, CHERP, FAM86HP, EPC2,
CPVL, DFFB, DDX52, ESYT2, HNRNPH2, GEM, EPHB6, GPM6A, B3GALT5-AS1, GAS7, GJB7, ANAPC13, APBB2, DHCR7, EEIG2, EPHX1, FAM91A1, HEBP1, GNB1, AGPAT4, DNAH5, BRWD1, AVPR1A, FREM2, CASK,
CFAP206, DDX50, PSMA3-AS1, ECI1, CR1, ADGRA3, CLP1, TASOR, BNC1, BCO2, ADAMTS20, HTR5A, AOAH, DUS2, GPATCH4, COX5B, CYP3A43, FBXL21P, EN2, AP1G2, CSGALNACT1, BCL2L12, APTX, HFM1, CIRSR,
AKTIP, FGF4, DGKG, AMPH, HPF1, GOLGA1, BMP3, ESYT3, C19orf47, BCAN, CRIP3, COX10, ATP2B4, CCDC107, VPS35L, BTAF1, CERS1, ATP6V1C2, AKAIN1, FAM117B, GFOD2, DENND6B, BSDC1, ACADM, CITED1,
H4C3, G0S2, HTR1A, BCAP29, EPN3, CCDC14, DCBLD2, GDAP2, RADX, HADHA, GNPTG, ELP4, HNRNPUL2, FCHO2, FNTB, FAM86B1, CDC37, ADI1, BCAS2, CYFIP2, ARHGAP5, ERCC1, CLIP4, DTNB, ATP10D,
DCAKD, D2HGDH, GLMP, ADGRA1, CEP104, PRXL2C, CD109, DNAAF3, ENGASE, GTF2H5, ANKRD37, CUTC, GPR157, CORO1B, HARBI1, GNG12, GTF3C6, ADCK5, APBB1IP, DOK1, FGL2, DCAF12L2, FAM168B, BBIP1, ENTPD2,
DTD1, CENPBD1P, ANKLE2, COBL, CACNG6, HDAC9, BSN, CDC123, GABRQ, HSCB, HMMR, SPEN-AS1, C9orf78, BLCAP, ECE1, CAPN10, CC2D1A, CISD2, DUSP1, CKM, ATG3, EIF4ENIF1, AIDA, HCK, DIRAS3,
SNHG28, BCAT2, EFCAB13, CHRNA1, DENND5B, C1orf87, CCNT2, RNF32-DT, CCT6B, CCDC93, CIAO2B, BOC, AMDHD1, DIP2C, FMO5, BLOC1S5-TXNDC5, FBXL19-AS1, CFAP43, BLOC1S5, FOXG1, GZF1, NDUFAF8, C1QTNF12, COL9A3, EML5,
ATAD2B, DNAJC27, CHRD, ANKRD45, APMAP, HERC6, CAMSAP3, CCDC181, CSF3R, HELB, EMBP1, DOK6, CR2, DNAH3, CASP8, DNAJC30, BRCA1, GPR78, INSYN2A, ANO1, BAG1, EVI5, CMYA5, CDC34, AK7,
DNAJB9, HOXC13, CPZ, HTR6, LINC02897, FBXO30, HIPK3, COG6, GRM8, HTRA3, DOCK10, ARPC4-TTLL3, COPE, CD274, FBXO17, AK1, GSTM3, LMTK1, FAM163A, MIDEAS, ICAM2, CREG1, ZNF22-AS1, HAR1B, FBLN5,
CBX2, CFAP276, FZD10, ANKRD1, COA3, DTX4, C1orf52, ARRB1, POFUT3, ACO2, C2orf68, COX6B2, ARL16, CTNNA2, ERCC6, C1QTNF4, CUL9, ARHGAP29, GPHA2, EML1, GEMIN6, HPGD, TLCD3B, FOXD3, ALOX12,
CLGN, AP1S3, DSCC1, AOPEP, CEP55, FTSJ3, ERBB2, GFI1B, GSC2, CDC42SE2, BMP8A, CNST, DNAJC13, SPACA9, FBXL16, CYP24A1, AJAP1, GPR161, DENND10P1, FDXACB1, FIBCD1, EDC4, GOLGA8A, ALOX15B, CIBAR1,
ANKHD1-EIF4EBP3, SPMIP4, CDH18, CLDN3, CMTM2, ARHGAP19, F5, DEUP1, SELENOH, FLJ30679, DNAAF19, CDV3, GNS, CDKL2, COL21A1, AGBL3, EXT2, ACACA, BMPR1B, MRM2, ENOX1, CACFD1, DENND2C, DUSP16, CDR2,
CATSPERG, ERICH6B, BATF3, CLCN7, HDAC1, ARHGAP22, DMXL2, H2AC20, CITED4, FBXL6, GH2, ARL5C, GPR158, C1orf220, FA2H, ARIH2OS, AVEN, HYOU1, EXD2, CDH9, SLX9, CCDC88A, CHPF2, CA3, DRAXIN,
DRG1, BTBD17, ADARB2, ATP6V0A4, IDH3B, EFNB3, C1QTNF1, C1QTNF6, ANKRD40, FAM161A, ADRA1A, DPY19L2P4, DUSP12, ACRBP, C11orf91, ALCAM, DNAJC24, HOXB13, DBX2, FAM78B, HIP1, CENPK, ARMC6, FUT9, CD74,
GPC1, CHRNB2, FMC1, CD58, CHM, CFAP74, AKR1A1, TASOR2, SPINDOC, CMC2, DDX6, CCDC124, ENDOV, IFT43, PEX39, IFIH1, BANP, ATG4D, EIF4EBP2, FAM156A, FAM167A, CDK5R2, FHIP1A, ATP1A3, CFAP418,
HNRNPUL2-BSCL2, CBX3P2, GINS2, EPG5, HUS1, FAM222B, C11orf65, COL9A2, ASB7, APOC1, FBXO39, AMIGO1, ACADS, CLUL1, HEATR5B, CIB2, AVPI1, CCDC83, CEP43, ALKBH4, ACP6, CFL1P1, CCDC60, ECH1, DHX30,
GLUD2, GPRC5B, HSPG2, CH25H, ARFGEF2, ABCB8, CAPS2, CNNM2, ADAMTSL1, DROSHA, EFHC2, CCDC85A, APH1B, AP1M1, ECD, CKLF, BAP1, ERMP1, DRC2, BDNF-AS, FMNL1, DDX51, FRMD3, DDX39A, ICA1L,
ATE1, COMMD3, ARK2N, EGR3, GGCX, DPM3, ALK, COQ6, CCDC112, ADAMTS12, XTBD1, H3C11, CCDC138, APAF1, FAM86DP, ATP6V1G2, FOLR1, BRIX1, ASCC2, DIRAS2, ARMC3, ARID5B, DAGLA, BTBD7, CRELD1,
ACSL1, ACAT1, AFTPH, EIF2AK3, TOP6BL, VSIR, FHIP2B, EIF2A, HDHD3, COL16A1, GPRASP1, DPY19L2P2, CCDC3, COG7, ALKBH3, BBS12, ACTR6, DUS4L, ELOVL3, ATP8B1, ESRP2, CCS, HCN1, CKAP2L, GOLGB1,
ANXA7, CLEC16A, AMER3, BCHE, CNNM4, ACADSB, ATF6B, FOXO3, ARL6, GPR6, IFT172, FAM120A2P, ADCK2, LINC02872, COPG2, ELF5, CPLANE1, DNAI7, HHIPL1, DIS3, GLB1, DOCK8, ADPRM, ESD, CDC14B,
FCHSD1, ALOX5, CD300A, ERP29, FOXN4, DSC2, ANKRD39, CLXN, ARHGAP6, CEP170, GPATCH2, FNDC1, FAM131C, AS3MT, BIRC2, FOXQ1, GALNT6, DSEL, HS3ST3B1, GAREM1, FLJ22184, RIMOC1, MIGA1, FKBP15, PALM2AKAP2,
CLIP1, ADAMTS19, DHRS4L2, CXCL5, ESPL1, GRPEL1, ELP5, PHAF1, FAM217B, ERICH5, CALCOCO2, CDKN2B, ERICH6, AARD, FAM114A2, GRIPAP1, DRD5, B3GAT1, HAUS5, CDK11B, BICC1, CCNE2, CMC4, EHMT1, GIPC2,
ADAMTS10, ARL2, EVI5L, ALDOC, TIMM29, HDAC6, PVALEF, DPM2, ERLIN1, EBI3, HSF1, BLVRA, DDX55, HSPBP1, ANO3, CARD10, HMCN1, ASB8, CDAN1, ANKIB1, DCTN6, ENPP4, ADA, ASAH2B, CTR9,
DPP8, HACE1, CLCN6, QNG1, CCDC167, DCAF12L1, CIAPIN1, GLP1R, HIVEP3, GAS5, FCHSD2, CHCHD7, DNAH7, CNOT6L, FARS2, ATP6V0E1, AP5S1, CPSF3, CNTD1, FAM216A, CYP1B1, CTU1, GATA3, DZANK1, COL25A1,
ATP6V1H, ERBIN, ATP6V0D1, GPR26, CYRIB, CRTAC1, PEAK3, CDR2L, GPR173, ALDH1A3, HAP1, C1QL4, ABHD2, HSD52, DOCK11, GSTM1, GAS1, CHRNB4, HEXA, CHD5, ATG4B, EVA1C, CROCC, CYP7B1, DBF4,
DEPDC7, C3orf38, CDH11, FAM86C1P, FAM221B, ARHGEF18, FGFR1, DNAAF5, BRINP2, GMPPB, CCNG1, GRIA4, COMMD3-BMI1, CAV2, APCDD1L, DNAH11, GDF10, APOC1P1, AEBP1, FBLN2, GALNT14, EXOC5, FCF1, CCDC61, HNF1B,
GCGR, GRHL1, BIRC3, CES1P1, ABCD2, GM2A, GALNT5, ATP5F1C, CCDC175, FBXL17, GAS2L3, CWF19L2, HRH3, SPRING1, CFAP52, CABP7, CTSH, ELOVL7, DCAF15, ADCYAP1, CPT1C, GHDC, CHMP1B, CHDH, EXO5,
GIT1, AMFR, CHIC1, ACCS, HOXD10, EPN1, ALDH5A1, GOT1, DLEC1, DMAP1, BLZF1, CENPF, CDK5RAP1, C1orf159, DOCK9, CCDC68, CHL1, DEPP1, COL4A6, GLI3, FAM168A, COL1A2, BLVRB, SVBP, ETFB,
BCAS4, C4orf46, BRCA2, GBX1, FN3K, DENND10, HERC3, GLRX5, TSLIG3A, FOSB, GPR149, FSTL5, FTCDNL1, GPR19, GDE1, CHPT1, ERGIC2, ARMC2, GLB1L2, CDK20, GSTA4, ANKRD18DP, ABT1, FBXO33, EPAS1,
DNAAF8, CYP39A1, GIPC1, MICOS13, DRD2, EEFSEC, CYB5R3, COL24A1, ATOX1, EFCAB6, AKT1S1, HTATIP2, GRK3, GON7, AUNIP, INTS11, DGKH, FGFR1OP2, DHRS4L1, BOLA1, CDK11A, CALHM2, LY6S-AS1, ANKRD53, HELZ,
CD34, EYA1, ANTXR2, CHST3, FAF2, HADHB, BABAM2, CABCOCO1, ARC, CLYBL, CHD6, C8orf48, BAG4, CHMP2B, FAM241B, ATP5MJ, CASTOR1, ARL6IP1, DMAC2, BTBD9, ATG12, ACIN1, DDX11, CTNS, PRXL2B,
CAMKMT, C1orf210, CACNB2, EID3, ARRDC4, FAM53A, SHLD1, HACD1, BRWD3, FAM149A, ARRDC2, GUCY1A1, ABCB10, COMMD10, FAF1, FMO4, ARIH2, ARHGAP31, BPHL, AP4E1, E2F8, GPR75-ASB3, GALC, BOK-AS1, CCDC81,
CCKBR, CNOT1, CLEC2L, HOXD8, GPAM, GFM2, CCDC9, AP3M2, CSNK1G3, CDK8, GRIK1, HBM, HEATR1, GOLGA2
